# Aymé-Gripp syndrome

Organism: Homo sapiens
Source: Orphanet rare diseases and associated genes

A rare genetic multiple congenital anomalies/dysmorphic syndrome characterized by congenital cataract, sensorineural hearing loss, developmental delay with variable degrees of intellectual disability, seizures, short stature, brachycephaly, and dysmorphic facial features (such as flat facial appearance, ptosis, short nasal tip, long philtrum, low-set and posteriorly rotated ears, and small mouth). Additional reported manifestations are skeletal abnormalities, nail dystrophy, mammary gland hypoplasia, and autism spectrum disorder.

Associated genes (1):
- MAF (MAF bZIP transcription factor): disease-causing germline mutation(s), PMID:25865493 PMID:8867660 PMID:8834052

Identifier: ORPHA:1272
Parent terms: is a Multiple congenital anomalies/dysmorphic syndrome-intellectual disability; is a Genetic multiple congenital anomalies/dysmorphic syndrome-intellectual disability; is a Syndromic genetic cataract; is a Syndromic cataract
